Organism: Homo sapiens
Source: ChEA3 tissue library, retina
Content: genes co-expressed with the factor in samples of this tissue

Co-expressed genes (300):
DSCAML1, PSD, CAMK1D, AMPH, FAM222A, HIPK1, AKNA, MAK, MADD, LRIT1, NCOA1, RTN4RL1, PACSIN1, AGAP1, FRMPD1, LRTM2, USP2, ESPN, PAIP2B, KCNB1, GRK1, HPCAL4, HCN1, SGIP1, TULP1,
NEURL1, TAFA3, ELMOD1, CKB, LRIT2, PLCD4, TCERG1L, AMIGO1, SCAMP5, SYNGR1, DNM1, GABRG3, PDE6G, UBE2QL1, DPF3, DNAJC6, SLC12A5, LHFPL4, CIPC, DIRAS2, CAMTA1, ALMS1, CNGB1, MTUS1, RP1L1,
RAX2, JAKMIP1, TMEM108, PLEKHM3, WIF1, LRTM1, PCARE, SLC32A1, GNB5, CAMK2B, KLHL8, GUCY2D, KCNH2, DTX1, SLC6A1, PCBP3, ASB8, DRD1, SLC8A3, AKAP11, GNAZ, CCDC177, SEPTIN4, PLEKHB1, LGALSL,
NRL, TJP2, EPHB6, CPNE6, CACNB2, VOPP1, GABRR1, ABCG4, JPH3, PCSK2, NRXN2, TNRC6C, PWWP2A, CYTH1, KCNJ10, OR13J1, SLC24A4, ARHGAP32, ZNF385B, TMCC2, ESRRB, ATP8A2, RP5-1187M17.10, MEGF11, NTNG2,
PLCH2, GABRG2, ADD1, SLC24A1, MEF2C, ARL3, NSF, CABP4, PDE6B, POU6F1, NTRK2, ATP1A3, STK35, PLA2G4C, SNAP25, PLPP7, MAP2, BICRAL, AANAT, DOC2B, SIK2, HLF, RGS9BP, SNAP91, GNAT1,
DLGAP2, ANKRD33, ZFR2, ANK3, VPS37A, MAPK4, CTBP2, ARR3, CDS1, GUCA1C, ENO2, CEP120, PRPH2, JMJD1C, LAMP5, PTPRN, GLB1L2, CNTNAP2, PRCD, AP3M2, GAD1, ABLIM2, RP11-96L14.7, PHC3, PANK4,
PROM1, TUB, LHFPL3, GRK7, UNC13B, PDE6C, OPN1MW3, SPHKAP, DNM3, ANKRD17, CPEB3, GRM1, HS6ST1, GUCA1A, OPN1LW, G6PC2, SAMD11, KLHL11, FRY, ATXN1, FRMPD2, DRD2, AGT, SYNPR, SLC1A7,
SYT1, NECAP1, REEP2, MTMR7, RDH12, SLC24A2, PGBD5, RASGRF1, BICDL1, VSTM2A, FMN1, MAP7, ANO2, ZC3H6, MARCHF9, SLC6A6, PRR35, SYNDIG1L, KCNJ14, CPLX3, CHRNB2, RTBDN, RP11-169I9.2, NAPB, LBHD1,
WDR17, ALDOC, RP11-23J9.3, WDR20, LRRC24, KCND3, TMEM221, GPR179, CNNM4, CCDC136, PTPRN2, OSBP2, CDC42EP4, LRRC4C, WNK2, RDH8, UBR2, ABCA4, EZH1, ANKS1A, GRTP1, PPP2R2B, SNCB, GLMN, PLCG2,
PLCXD2, LIX1, TRAJ40, GPR137B, ATP6V0A1, PKP1, TRAJ41, KCNIP2, DNAJC27, SAMD8, EFR3A, MYL4, NGB, SHROOM2, C1QL2, KIF1A, GUCY1B1, GPR162, GABRB3, TSPAN7, RP11-4K3__A.3, RETREG3, ROM1, BBS7, ZNF483,
PTPRU, SH3GL2, STAC2, IMPDH1, GRIK1, TRAJ30, ALPL, AFF2, CNKSR2, GAREM1, OXR1, RP11-203P23.2, TOB2, MEF2D, REEP6, DDC, CACNA2D4, LMTK2, BBS12, NCOA2, TMEM138, NR2E3, GPR152, GOLGA1, TULP4,
RAP1GAP, SLC17A7, NRTN, PPP1R3F, TRAC, RPGRIP1, CA2, LINGO3, DTNBP1, ARHGEF11, RGS9, CNRIP1, KCNV2, DOK6, RRH, TMEM132C, PITPNM1, SLC39A5, GPR158, GABRG1, NXNL1, SLC15A3, AMER3, GRAMD1B, PROX1

Transcription factor: CASZ1 (castor zinc finger 1)
